Gene list: Signaling by CSF1 (M-CSF) in myeloid cells
Species: Homo sapiens
Database: Harmonizome dataset Reactome Pathways 2024
Link: https://reactome.org/PathwayBrowser/#/R-HSA-9680350
Set type: pathway
Association: protein-pathway associations from curated pathways
Measurement: association by literature curation

Genes (31):
RPS27A, PIK3CA, STAT3, KRAS, CBL, PTPN11, YES1, SOS1, GAB3, STAT1, GRB2, UBB, INPP5D, PIK3R1, PIK3CB, CSF1R, GRAP2, UBC, IL34, GAB2, HCK, CSF1, UBA52, FYN, INPPL1,
LYN, PLCG2, SRC, SHC1, PIK3CD, THOC5
